Organism: Homo sapiens
Source: Enrichr library Elsevier Pathway Collection
Set type: genes taking part in a curated pathway
Resource: http://www.transgene.ru/disease-pathways/

Genes (23):
TJP2, SAFB, MPDZ, EPB41, SPTBN1, PARD6A, TJP1, CRB1, SPTAN1, PARD3, PALS1, PATJ, TJP3, TIAM1, AFDN, CDC42, LLGL1, CRB3, MARK2, CDK4, YBX3, RAC1, STX4

Set: Tight Junction Assembly (Claudins)
